# positive regulation of cellular component organization

Organism: Xenopus laevis
Source: Gene Ontology annotations
Aspect: biological process
Evidence codes: IEA electronic annotation

Any process that activates or increases the frequency, rate or extent of a process involved in the formation, arrangement of constituent parts, or disassembly of cell structures, including the plasma membrane and any external encapsulating structures such as the cell wall and cell envelope.

Genes annotated directly: acts upstream of or within, IEA (9):
hip1r.S amigo1.S cdc42.S p2rx7.L itgb1.S hip1.S cdc42.L hdac6.L hip1r.L

Further genes annotated to more specific terms (79):
- fmr1.L (fragile X messenger ribonucleoprotein 1 L homeolog)
- lpar1.L (lysophosphatidic acid receptor 1 L homeolog)
- spast.S (spastin S homeolog)
- aurkb.L (aurora kinase B L homeolog)
- arhgef10.S (Rho guanine nucleotide exchange factor 10 S homeolog)
- nck2.S (NCK adaptor protein 2 S homeolog)
- drg1.L (developmentally regulated GTP binding protein 1 L homeolog)
- smc5.S (structural maintenance of chromosomes 5 S homeolog)
- cul3.S (cullin 3 S homeolog)
- lnpk.L (lunapark, ER junction formation factor L homeolog)
- brcc3.L (BRCA1/BRCA2-containing complex subunit 3 L homeolog)
- cdh2.L (cadherin 2 L homeolog)
- evl.S (Enah/Vasp-like S homeolog)
- hip1.L (huntingtin interacting protein 1 L homeolog)
- lats2.S (large tumor suppressor kinase 2 S homeolog)
- atm.L (ATM serine/threonine kinase L homeolog)
- tpr.S (translocated promoter region, nuclear basket protein S homeolog)
- mff.L (mitochondrial fission factor L homeolog)
- def8.L (differentially expressed in FDCP 8 homolog L homeolog)
- fmr1.S (fragile X messenger ribonucleoprotein 1 S homeolog)
- atoh7.S (atonal bHLH transcription factor 7 S homeolog)
- yme1l1.S (YME1 like 1 ATPase S homeolog)
- lats2.L (large tumor suppressor kinase 2 L homeolog)
- micu1.S (mitochondrial calcium uptake 1 S homeolog)
- slx4.L (SLX4 structure-specific endonuclease subunit L homeolog)
- ssbp1.S (single-stranded DNA binding protein 1, mitochondrial S homeolog)
- wipi1.S (WD repeat domain, phosphoinositide interacting 1 S homeolog)
- srpx2.L (sushi-repeat containing protein X-linked 2 L homeolog)
- arhgef10l.L (Rho guanine nucleotide exchange factor 10 like L homeolog)
- lpar1.S (lysophosphatidic acid receptor 1 S homeolog)
- fchsd1.S (FCH and double SH3 domains 1 S homeolog)
- cbll1.S (Cbl proto-oncogene-like 1, E3 ubiquitin protein ligase S homeolog)
- yme1l1.L (YME1 like 1 ATPase L homeolog)
- ralbp1.S (ralA binding protein 1 S homeolog)
- abl2.S (ABL proto-oncogene 2, non-receptor tyrosine kinase S homeolog)
- mff.S (mitochondrial fission factor S homeolog)
- ndel1.L (nudE neurodevelopment protein 1 like 1 L homeolog)
- atoh7.L (atonal bHLH transcription factor 7 L homeolog)
- cep120.L (centrosomal protein 120kDa L homeolog)
- myo18a.L (myosin XVIIIA L homeolog)
- mief2.S (mitochondrial elongation factor 2 S homeolog)
- ssbp1.L (single-stranded DNA binding protein 1, mitochondrial L homeolog)
- pan3.L (poly(A) specific ribonuclease subunit PAN3 L homeolog)
- plk1.S (polo like kinase 1 S homeolog)
- ppp1r10.S (protein phosphatase 1 regulatory subunit 10 S homeolog)
- jup.S (junction plakoglobin S homeolog)
- colgalt1.S (collagen beta(1-O)galactosyltransferase 1 S homeolog)
- nsmce2.L (NSE2 (MMS21) homolog, SMC5-SMC6 complex SUMO ligasee L homeolog)
- mapk8.L (mitogen-activated protein kinase 8 L homeolog)
- plk4.L (polo like kinase 4 L homeolog)
- colgalt1.L (collagen beta(1-O)galactosyltransferase 1 L homeolog)
- fchsd2.L (FCH and double SH3 domains 2 L homeolog)
- ndnf.L (neuron-derived neurotrophic factor L homeolog)
- zmynd10.L (zinc finger MYND-type containing 10 L homeolog)
- nck1.L (NCK adaptor protein 1 L homeolog)
- wdr45.S (WD repeat domain 45 S homeolog)
- spast.L (spastin L homeolog)
- ndel1.S (nudE neurodevelopment protein 1 like 1 S homeolog)
- aurkb.S (aurora kinase B S homeolog)
- mapk14.S (mitogen-activated protein kinase 14 S homeolog)
- ier3ip1.L (immediate early response 3 interacting protein 1 L homeolog)
- lnpk.S (lunapark, ER junction formation factor S homeolog)
- XB22065716.L (uncharacterized XB22065716 L homeolog)
- nck1.S (NCK adaptor protein 1 S homeolog)
- limch1.L (LIM and calponin homology domains 1 L homeolog)
- pld3.L (phospholipase D family member 3 L homeolog)
- ephb1.S (EPH receptor B1 S homeolog)
- rabl3.S (RAB, member of RAS oncogene family-like 3 S homeolog)
- eif5a2.S (eukaryotic translation initiation factor 5A S homeolog)
- arhgef10.L (Rho guanine nucleotide exchange factor 10 L homeolog)
- abl2.L (ABL proto-oncogene 2, non-receptor tyrosine kinase L homeolog)
- cul3.L (cullin 3 L homeolog)
- evl.L (Enah/Vasp-like L homeolog)
- stmn2.S (stathmin 2 S homeolog)
- nck2.L (NCK adaptor protein 2 L homeolog)
- stmn2.L (stathmin 2 L homeolog)
- def8.S (differentially expressed in FDCP 8 homolog S homeolog)
- pan3.S (poly(A) specific ribonuclease subunit PAN3 S homeolog)
- anln.L (anillin, actin binding protein L homeolog)

Identifier: GO:0051130
Synonyms: positive regulation of cell organisation; up regulation of cell organization; up-regulation of cell organization; upregulation of cell organization
Parent terms: is a positive regulation of cellular process; is a regulation of cellular component organization
Regulates: positively regulates cellular component organization
Child terms with annotated genes: positive regulation of organelle organization (48); positive regulation of protein-containing complex assembly (9); positive regulation of cell projection organization (18); positive regulation of protein-containing complex disassembly (4); positive regulation of endocytosis (5); positive regulation of syncytium formation by plasma membrane fusion (1); positive regulation of cell junction assembly (2); positive regulation of supramolecular fiber organization (17); positive regulation of extracellular matrix organization (3)
